positive regulation of mast cell activation by Fc-epsilon receptor signaling pathway
Macaca mulatta, Gene Ontology annotations

An Fc-epsilon receptor signaling pathway that results in the change in morphology and behavior of a mast cell resulting from exposure to a cytokine, chemokine, soluble factor, or to (at least in mammals) an antigen which the mast cell has specifically bound via IgE bound to Fc-epsilonRI receptors.

Identifier: GO:0038097
Synonyms: Fc epsilon RI-dependent mast cell activation; Fc epsilon RI-mediated mast cell activation; positive regulation of mast cell activation by Fc-epsilon receptor signalling pathway
Parent terms: is a Fc receptor mediated stimulatory signaling pathway; is a positive regulation of mast cell activation; is a Fc-epsilon receptor signaling pathway
Aspect: biological process
Evidence codes: IEA electronic annotation

Genes annotated directly (1):
- NR4A3 (nuclear receptor subfamily 4 group A member 3): involved in, IEA
